Organism: Drosophila melanogaster
Source: Gene Ontology annotations
Aspect: molecular function
Evidence codes: ISM sequence model

Genes annotated directly (8):
- tRNA:Gln-CTG-1-1 (transfer RNA:Glutamine-CTG 1-1): enables, ISM PMID:26673694
- tRNA:Gln-CTG-2-1 (transfer RNA:Glutamine-CTG 2-1): enables, ISM PMID:26673694
- tRNA:Gln-CTG-2-2 (transfer RNA:Glutamine-CTG 2-2): enables, ISM PMID:26673694
- tRNA:Gln-CTG-2-3 (transfer RNA:Glutamine-CTG 2-3): enables, ISM PMID:26673694
- tRNA:Gln-CTG-2-4 (transfer RNA:Glutamine-CTG 2-4): enables, ISM PMID:26673694
- tRNA:Gln-CTG-2-5 (transfer RNA:Glutamine-CTG 2-5): enables, ISM PMID:26673694
- tRNA:Gln-CTG-3-1 (transfer RNA:Glutamine-CTG 3-1): enables, ISM PMID:26673694
- tRNA:Gln-CTG-4-1 (transfer RNA:Glutamine-CTG 4-1): enables, ISM PMID:26673694

GO term: CAG codon-amino acid adaptor activity
A triplet codon-amino acid adaptor activity that recognizes a CAG codon.
Identifier: GO:0033428
Parent terms: is a triplet codon-amino acid adaptor activity
